Organism: Homo sapiens
Source: Harmonizome dataset CCLE Cell Line Gene Mutation Profiles
Set type: cell line
Association: gene-cell line associations by mutation of gene in cell line
Measurement: gene mutation by hybrid capture sequencing

Genes (94):
TTN, CIT, CREB3L2, PTPN22, MYH1, TP53, KMT2C, TTL, ETV1, PAX3, NLRP3, MYLK, PRKCG, ADAM28, MAP2K6, EPHA6, SSU72, BMPR1B, VEGFC, CHIC2, NCAM1, DST, DDR2, PIK3C2A, PRAG1,
PDCD11, MAP3K1, RPTOR, PRKCA, GUCY2C, ABL2, CSMD3, ARHGEF12, HERC2, STK31, TG, ERLIN2, INHBA, FLI1, DCLK1, ADGRG4, NFKBIA, PDE4DIP, PPP3R2, EXT1, MAF, KALRN, ARID1A, NEK3, KAT6B,
RIMS2, CARD10, CEP43, DYRK1A, RGS22, RPS6KA5, GRIA3, ADAM29, CHD5, ASPH, PCM1, TLK1, PIK3R4, NUP214, TRPS1, DGKB, STAT5A, FANCD2, HIPK2, NCOA3, KDM5A, MAML1, AFDN, RASGRF1, ILK,
DACH1, NF1, NPR1, MAP2K1, MAP3K14, LMNA, DDX6, CNTN6, TMEM123, PLCG2, NPM1, FN1, CDKN2A, DCLK2, CLTCL1, NR1H2, SOCS3, PRKDC, LATS2

Gene list: YD10B
cell line derived from upper_aerodigestive_tract (Cancer Cell Line Encyclopedia)
